COMPARTMENTS Experimental Protein Localization Evidence Scores
Organism: Homo sapiens
Source: Harmonizome
protein subcellular localization evidence scores by integrating experimental data

## plus-end kinesin complex
Any complex that includes a dimer of molecules from the kinesin superfamily and any associated proteins, and moves towards the plus end of a microtubule. (Gene Ontology, GO_0005873)
Genes: CAMSAP2, RPP30, MICALL1

## microtubule associated complex
Any multimeric complex connected to a microtubule. (Gene Ontology, GO_0005875)
Genes: CAMSAP2, RPP30, MICALL1

